GO term: ligase activity
Species: Macaca mulatta
Database: Gene Ontology annotations
Description: Catalysis of the joining of two molecules, or two groups within a single molecule, using the energy from the hydrolysis of ATP, a similar triphosphate, or a pH gradient.
Identifier: GO:0016874
Synonyms: synthetase activity
Parent terms: is a catalytic activity
Child terms with annotated genes: ligase activity, forming carbon-oxygen bonds (41); ligase activity, forming carbon-sulfur bonds (40); ligase activity, forming carbon-nitrogen bonds (56); ligase activity, forming carbon-carbon bonds (7); ligase activity, forming phosphoric ester bonds (9); proton-transporting ATP synthase activity, rotational mechanism (21)
Aspect: molecular function
Evidence codes: IEA electronic annotation

Genes annotated directly: enables, IEA (67):
- A0A1D5QFY2
- A0A5F8A332
- ACACA (acetyl-CoA carboxylase alpha)
- ACACB (acetyl-CoA carboxylase beta)
- BIRC6 (baculoviral IAP repeat containing 6)
- CDC34 (cell division cycle 34, ubiqiutin conjugating enzyme)
- DARS2 (aspartyl-tRNA synthetase 2, mitochondrial)
- F6S052
- F7EBI3
- GART (phosphoribosylglycinamide formyltransferase, phosphoribosylglycinamide synthetase, phosphoribosylaminoimidazole synthetase)
- GATB (glutamyl-tRNA amidotransferase subunit B)
- GSS (glutathione synthetase)
- ITCH (itchy E3 ubiquitin protein ligase)
- LIG4 (DNA ligase 4)
- LOC100430938
- MCCC1 (methylcrotonyl-CoA carboxylase subunit 1)
- MCCC2 (methylcrotonyl-CoA carboxylase subunit 2)
- MDM2 (MDM2 proto-oncogene)
- PCCA (propionyl-CoA carboxylase subunit alpha)
- PCCB (propionyl-CoA carboxylase subunit beta)
- POLR1B (RNA polymerase I subunit B)
- TTL (tubulin tyrosine ligase)
- TTLL1 (TTL family tubulin polyglutamylase complex subunit L1)
- TTLL10 (tubulin tyrosine ligase like 10)
- TTLL11 (tubulin tyrosine ligase like 11)
- TTLL12 (tubulin tyrosine ligase like 12)
- TTLL2 (tubulin tyrosine ligase like 2)
- TTLL3 (tubulin tyrosine ligase like 3)
- TTLL4 (tubulin tyrosine ligase like 4)
- TTLL5 (tubulin tyrosine ligase like 5)
- TTLL6 (tubulin tyrosine ligase like 6)
- TTLL7 (tubulin tyrosine ligase like 7)
- TTLL8 (tubulin tyrosine ligase like 8)
- TTLL9 (tubulin tyrosine ligase like 9)
- UBE2A (ubiquitin conjugating enzyme E2 A)
- UBE2B (ubiquitin conjugating enzyme E2 B)
- UBE2C (ubiquitin conjugating enzyme E2 C)
- UBE2D1 (ubiquitin conjugating enzyme E2 D1)
- UBE2D2 (ubiquitin conjugating enzyme E2 D2)
- UBE2D3 (ubiquitin conjugating enzyme E2 D3)
- UBE2D4 (ubiquitin conjugating enzyme E2 D4)
- UBE2E1 (ubiquitin conjugating enzyme E2 E1)
- UBE2E2 (ubiquitin conjugating enzyme E2 E2)
- UBE2E3 (ubiquitin conjugating enzyme E2 E3)
- UBE2F (ubiquitin conjugating enzyme E2 F (putative))
- UBE2G1 (ubiquitin conjugating enzyme E2 G1)
- UBE2G2 (ubiquitin conjugating enzyme E2 G2)
- UBE2H (ubiquitin conjugating enzyme E2 H)
- UBE2I (ubiquitin conjugating enzyme E2 I)
- UBE2J1 (ubiquitin conjugating enzyme E2 J1)
- UBE2J2 (ubiquitin conjugating enzyme E2 J2)
- UBE2K (ubiquitin conjugating enzyme E2 K)
- UBE2L3 (ubiquitin conjugating enzyme E2 L3)
- UBE2L5 (ubiquitin conjugating enzyme E2 L5)
- UBE2L6 (ubiquitin conjugating enzyme E2 L6)
- UBE2M (ubiquitin conjugating enzyme E2 M)
- UBE2N (ubiquitin conjugating enzyme E2 N)
- UBE2O (ubiquitin conjugating enzyme E2 O)
- UBE2Q1 (ubiquitin conjugating enzyme E2 Q1)
- UBE2Q2 (ubiquitin conjugating enzyme E2 Q2)
- UBE2QL1 (ubiquitin conjugating enzyme E2 QL1)
- UBE2R2 (ubiquitin conjugating enzyme E2 R2)
- UBE2S (ubiquitin conjugating enzyme E2 S)
- UBE2T (ubiquitin conjugating enzyme E2 T)
- UBE2U (ubiquitin conjugating enzyme E2 U)
- UBE2W (ubiquitin conjugating enzyme E2 W)
- UBE2Z (ubiquitin conjugating enzyme E2 Z)

Further genes annotated to more specific terms (142):
MARS1, CTPS1, A0A5F7ZTZ8, IARS2, A0A5F7ZRZ3, RARS1, HARS2, AARS2, A0A1D5Q0Q7, ACSM1, FARSA, SLC27A6, PPCS, ATP5F1B, DPH6, F7GMK9, F7ALL9, ATP6, RIMKLB, QARS1, CARS2, SLC27A1, RTCB, WARS1, ACSBG1,
ATP5F1E, TARS2, RLIG1, UBA7, LOC696244, KARS1, DIP2C, ACSM5, YARS1, ATP5ME, DARS1, ATP5PB, UBA5, ATP8, ATP5F1D, LIG1, ACSM3, SARS1, ATP5F1C, IARS1, HLCS, FPGS, ACSL4, TPGS1, A0A5F8AJS7,
ACSF3, ASS1, PAICS, NAE1, A0A1D5QMD2, ACSF2, RTCA, ACSL3, ACSM4, SUCLG1, LOC702037, ACSS1, PFAS, NARS1, LOC699117, MOCS3, EPRS1, ACSL1, ACSS2, NAPRT, LOC712203, RARS2, SARS2, YARS2, WARS2,
HARS1, DIP2B, AARS1, ATP5MG, PC, GCLC, CARS1, CPS1, AACS, GLUL, ASNS, UBA6, ACSS3, UBA2, CAD, DONSON, UBA1, SLC27A5, GARS1, A0A5F7ZZA2, MTHFS, NADSYN1, SLC27A4, TSLIG1, TARS1,
EARS2, LARS1, SLC27A2, DALRD3, ATP5F1A, DIP2A, LIG3, MTHFD1L, RIMKLA, MTHFD1, SUCLG2, UBA3, GCLM, GMPS, TARS3, LGSN, SLC27A3, FARSB, ATP5PF, PARS2, ATG7, ADSS1, A0A5F7ZJD3, QRSL1, ACSL6,
LARS2, ACSL5, MARS2, CTPS2, ATP5PD, ADSS2, CARNS1, GHDC, FARS2, F6ZYK2, SAE1, VARS1, VARS2, LRRC47, NARS2, ACSBG2, SUCLA2
